Organism: Homo sapiens
Source: Harmonizome dataset GeneRIF Biological Term Annotations
Set type: biological term
Association: gene-biological term associations from literature-supported statements describing functions of genes
Measurement: association by literature curation

Genes (7):
COL11A1 COL11A2 COL2A1 CRP IL6 SLC26A2 SOX9

Gene set: robin
